Organism: Rattus norvegicus
Source: Rat Genome Database, Mammalian Phenotype annotations

Genes whose perturbation gives this phenotype (4):
- Bscl2 (BSCL2 lipid droplet biogenesis associated, seipin): PMID:25934999
- Cdkn1b (cyclin-dependent kinase inhibitor 1B): PMID:30893315
- Glp1r (glucagon-like peptide 1 receptor): PMID:35618993
- Pparg (peroxisome proliferator-activated receptor gamma): PMID:27381370

Phenotype: increased liver weight
a greater than average weight of the bile-secreting exocrine gland
Identifier: MP:0002981
Synonyms: increased hepatic weight
Parent terms: is a enlarged liver; is a abnormal liver weight
